Organism: Mus musculus
Source: DoRothEA, low-confidence levels D and E
Confidence scale: A (highest, curated) to E (lowest, predicted from motifs or co-expression)

Confidence E, negative mode of regulation (428):
1500009L16Rik, 1700003E16Rik, 2310022B05Rik, Aass, Abhd14a, Acan, Ace, Acta2, Adam22, Adamts10, Adamtsl2, Adgra2, Adra1d, Adra2a, Afap1l2, Aif1l, Ajuba, Ak5, Alox8, Ankrd29, Ano1, Antxr1, Aplnr, Arap3, Arhgap15,
Arhgap22, Arhgef25, Arhgef40, Arvcf, Asb2, Asic1, Aspn, Atp1b2, Atp2a3, Azin2, B4galnt1, Bad, BC028528, Bcam, Bcl6, Bfsp1, Bgn, C1qtnf2, C1qtnf6, Cacnb3, Calhm5, Calm3, Camk2g, Cand2, Capn5,
Carns1, Cav3, Cavin1, Cavin3, Cc2d2a, Ccdc102a, Ccdc28b, Ccdc3, Ccdc80, Ccm2l, Ccn3, Ccnd1, Ccnjl, Cd248, Cd34, Cdh11, Cdh13, Cdh5, Cdh6, Cdx1, Cebpb, Clec11a, Clec3b, Cmklr1, Cmtm5,
Cnpy4, Col15a1, Col16a1, Col1a1, Col1a2, Col26a1, Col3a1, Col5a1, Col6a1, Col8a2, Cox4i2, Coxfa4l2, Cpxm2, Crabp2, Crhbp, Crip2, Cx3cl1, Cxcl12, Cxcl14, Cxxc5, Cys1, Cyth3, D630003M21Rik, Dact3, Dbh,
Dbp, Dclk3, Dcx, Ddah2, Dgkb, Dhh, Dipk1c, Dkk3, Dok4, Dpt, Drd1, Ecm2, Ecrg4, Ecscr, Ednra, Efemp1, Ell2, Eln, Emcn, Enc1, Entpd3, Epb41l1, Epha3, Ephb3, Exoc3l2,
Exoc3l4, Extl1, F10, Fam171a2, Fap, Fbln7, Fbxl22, Fcer1a, Fez1, Fgf1, Fkbp5, Flrt2, Fmod, Fn1, Fndc5, Foxc2, Foxd3, Foxf2, Foxl1, Frem1, Fry, Frzb, Fscn1, Fzd1, Fzd2,
Gal3st4, Galnt16, Gck, Gfra3, Gipc3, Gja5, Gjc2, Gli1, Gli2, Glis2, Glt8d2, Glul, Gnao1, Gng11, Gper1, Gpr176, Gpx8, Grip2, Gucy1a1, Gucy1a2, Gucy1b1, Haao, Hcfc1r1, Hey2, Heyl,
Hic1, Higd1b, Hipk3, Htr1b, Hvcn1, Ier5l, Ifi44, Ifi44l, Ifit2, Igdcc4, Igfbp7, Igfn1, Il17b, Il1rl1, Il34, Inka1, Inmt, Irag1, Islr, Islr2, Isyna1, Itga11, Itgbl1, Itih3, Itih5,
Jag1, Jag2, Jam2, Kank4, Kazald1, Kcne1, Kdr, Klf15, Klhl30, Klhl35, Lamc3, Lefty1, Lefty2, Lfng, Lgr6, Lims2, Lingo1, Lmo2, Loxl1, Lrrc17, Lrrc4b, Lrrc55, Lrrc75a, Lrrtm1, Lsp1,
Ltbp3, Lum, Lyl1, Maged1, Maged2, Mamstr, Map6, Mapre2, Marveld1, Masp1, Mcam, Mdk, Meox1, Meox2, Mfap2, Mmp11, Mmp23, Mrap2, Mrc2, Mrgprf, Mrps6, Msc, Mxra8, Mycn, Myh10,
Myl9, Mylk2, Myo3a, Myoc, Myoz1, Myoz3, Nap1l3, Nfasc, Nhlrc4, Nmur1, Notch3, Npy1r, Nr2f2, Nr3c1, Nrarp, Nrep, Nrgn, Nrip2, Nrm, Ntf3, Nthl1, Ntrk2, Nxph3, Oaz2, Ogn,
Olfml1, Olfml2a, Olfml2b, Or51e1, Pagr1a, Pagr1b, Pamr1, Pcbp4, Pced1b, Pcolce, Pde1a, Pde4c, Pde5a, Pdgfb, Pdgfrb, Pdlim2, Pdlim7, Pdzd4, Pgf, Phlda3, Pknox2, Pla2g4c, Plac9, Pld4, Plekhh3,
Plppr4, Pls3, Plxdc1, Plxnd1, Pmepa1, Podnl1, Ppic, Ppp1r9b, Ppp2r2b, Prcp, Prdm16, Prdx6, Prdx6b, Prrx2, Prss35, Psmb9, Ptch2, Ptgdr, Ptgir, Pthlh, Ptn, Rab7b, Ramp2, Rarg, Rasl12,
Rassf9, Rcor2, Rem1, Rergl, Rgs3, Rgs5, Rgs6, Rgs7bp, Rhbdf1, Rras, Rtl8a, Rtl8b, Rtl8c, Rtn4rl2, Rusc1, Rusc2, Rxrg, S100a4, S1pr5, Scara3, Scn4b, Scube3, Sema3d, Sema5a, Sema5b,
Septin5, Septin8, Serpina3a, Serpina3b, Serpina3c, Serpina3f, Serpina3g, Serpina3i, Serpina3j, Serpina3k, Serpina3m, Serpina3n, Serpini1, Sertad4, Sgca, Slc17a7, Slc19a2, Slc1a3, Slc26a10, Slc29a1, Slc31a2, Slc51b, Slc6a1, Slco4a1, Slit3,
Slitrk6, Smo, Sncg, Sox18, Sparc, Spns3, Spon2, Srl, Srrm4, Ssc5d, Sspn, Ssrp1, Sstr1, Ssu2, St6gal2, Stmn3, Susd2, Syndig1, Syt12, Sytl2, Tbx18, Tbx2, Tbxa2r, Tcf19, Tcf21,
Tedc1, Tgfb1i1, Thy1, Tinagl1, Tmc7, Tmem119, Tmem74b, Tnfsf12, Tnfsf15, Tppp3, Tril, Triobp, Trpv2, Tspan11, Tspan18, Tspan2, Uba7, Unc5c, Vasn, Wfdc1, Wscd2, Zbtb16, Zbtb46, Zfp362, Zfp423,
Zfp488, Zfp575, Zfp618

Transcription factor: Foxs1 (forkhead box S1)
